translation
Macaca mulatta, Gene Ontology annotations

The cellular metabolic process in which a protein is formed, using the sequence of a mature mRNA or circRNA molecule to specify the sequence of amino acids in a polypeptide chain. Translation is mediated by the ribosome, and begins with the formation of a ternary complex between aminoacylated initiator methionine tRNA, GTP, and initiation factor 2, which subsequently associates with the small subunit of the ribosome and an mRNA or circRNA. Translation ends with the release of a polypeptide chain from the ribosome.

Identifier: GO:0006412
Synonyms: protein translation
Parent terms: is a macromolecule biosynthetic process; is a protein metabolic process; part of protein biosynthetic process
Child terms with annotated genes: cytoplasmic translation (128); translational initiation (57); translational elongation (61); translational termination (10); tRNA aminoacylation for protein translation (40); mitochondrial translation (47); translation at synapse (1); maintenance of translational fidelity (5)
Aspect: biological process
Evidence codes: IBA biological aspect of ancestor; IEA electronic annotation

Genes annotated directly: involved in, IEA (214):
A0A1D5Q9Q2, A0A1D5QKP7, A0A1D5QNX0, A0A1D5QQN2, A0A1D5QTI7, A0A1D5QVT1, A0A1D5QX81, A0A1D5R9V0, A0A5F7Z703, A0A5F7Z8J8, A0A5F7ZK49, A0A5F7ZMM2, A0A5F7ZN65, A0A5F7ZP47, A0A5F7ZPG1, A0A5F7ZRJ2, A0A5F7ZSJ7, A0A5F7ZU82, A0A5F7ZXZ8, A0A5F8A012, A0A5F8A1K2, A0A5F8A1R6, A0A5F8A401, A0A5F8A474, A0A5F8A6F1,
A0A5F8ABB8, A0A5F8ACU3, A0A5F8ACZ9, A0A5F8AD93, A0A5F8ADS7, A0A5F8AEM8, A0A5F8AHB1, A0A5F8AHF7, A0A5F8AKE5, A0A5F8AKG3, A0A5F8APW3, A0A5F8AT36, ABCE1, ARL6IP1, CPEB1, CPEB2, CPEB3, CPEB4, CUL7, EEF1G, EEF2, EIF1AD, EIF1AX, EIF1AY, EIF2A,
EIF2B3, EIF4G1, EIF4G3, ELOA, EPRS1, ERGIC1, F6QKX9, F6SPM3, F6TYF1, F6UCW2, F6W0F3, F6WSW4, F7A4F5, F7FBJ0, F7FQS5, F7GE93, F7GU88, F7GUF9, F7GX65, F7HDW5, F7HF18, F7HLU4, FAU, GARS1, GFM1,
GFM2, GUF1, HARS1, HNRNPH2, LOC106998255, LOC106999718, LOC107000809, LOC114669857, LOC114670812, LOC114676316, LOC696134, LOC698713, LOC699375, LOC700872, LOC703455, LOC703648, LOC704394, LOC704510, LOC706087, LOC706496, LOC706532, LOC710287, LOC711174, LOC711318, LOC712987,
LOC717246, LOC718909, LOC719242, MARS1, METTL17, MRPL1, MRPL12, MRPL13, MRPL14, MRPL15, MRPL16, MRPL17, MRPL18, MRPL19, MRPL2, MRPL20, MRPL21, MRPL23, MRPL24, MRPL27, MRPL3, MRPL32, MRPL33, MRPL34, MRPL35,
MRPL36, MRPL37, MRPL4, MRPL47, MRPL49, MRPL9, MRPS14, MRPS15, MRPS16, MRPS17, MRPS18A, MRPS18B, MRPS18C, MRPS2, MRPS21, MRPS23, MRPS30, MRPS5, MRPS6, MRPS9, MRRF, QARS1, QRSL1, RPL10A, RPL11,
RPL13, RPL13A, RPL14, RPL15, RPL17, RPL18, RPL18A, RPL19, RPL21, RPL22, RPL22L1, RPL23, RPL23A, RPL26, RPL26L1, RPL27, RPL27A, RPL28, RPL29, RPL31, RPL32, RPL34, RPL35, RPL35A, RPL36,
RPL36AL, RPL37, RPL37A, RPL38, RPL39, RPL4, RPL41, RPL5, RPL6, RPL8, RPL9, RPS11, RPS12, RPS13, RPS15, RPS15A, RPS16, RPS17, RPS18, RPS19, RPS20, RPS21, RPS24, RPS26, RPS27A,
RPS28, RPS29, RPS3, RPS6, RPS7, RPS8, RPS9, RPSA, RWDD2B, SEPSECS, SLC25A10, UBA52, WARS1, ZNF514

Genes annotated directly: involved in, IEA; IBA (9):
MRPL30, MRPS11, RPL10, RPL3, RPL3L, RPS2, RPS27L, RPS4X, RPS4Y1

Genes annotated directly: involved in, IBA; IEA (37):
- A0A5F8AV28
- A0A1D5QMI1
- LOC718640 (mitochondrial ribosomal protein L24)
- A0A1D5R394
- LOC712267 (small ribosomal subunit protein eS27-like)
- F7ELU1
- F7HF43
- A0A5F7ZJ57
- MRPS12 (mitochondrial ribosomal protein S12)
- RPS23 (ribosomal protein S23)
- F7D723
- RPS27 (ribosomal protein S27)
- MRPL41 (mitochondrial ribosomal protein L41)
- A0A5F7ZHN2
- LOC707414 (large ribosomal subunit protein uL16)
- LOC720019 (60S ribosomal protein L12-like)
- LOC702514 (small ribosomal subunit protein eS4, X isoform-like)
- A0A5F8AF04
- F7HPA0
- A0A5F8A726
- A0A5F7ZP71
- RPS14 (ribosomal protein S14)
- MRPS7 (mitochondrial ribosomal protein S7)
- F7G7L4
- RPL10L (ribosomal protein L10 like)
- MRPL22 (mitochondrial ribosomal protein L22)
- MRPL11 (mitochondrial ribosomal protein L11)
- LOC694067 (small ribosomal subunit protein eS4, X isoform-like)
- A0A5F8AAV9
- RPL12 (ribosomal protein L12)
- LOC709201 (large ribosomal subunit protein uL3 pseudogene)
- LOC693573 (ribosomal protein L3-like)
- RPS4Y2 (ribosomal protein S4, Y-linked 2)
- F7CL83
- A0A5F7ZAE3
- RPS5 (ribosomal protein S5)
- A0A5F8A6X4

Genes annotated directly: involved in, IBA (13):
- MRPL52 (mitochondrial ribosomal protein L52)
- LOC100425937 (elongation factor 1-alpha 1)
- A0A5K1VB26
- MRPL40 (mitochondrial ribosomal protein L40)
- RARS1 (arginyl-tRNA synthetase 1)
- GSPT1 (G1 to S phase transition 1)
- MRPL51 (mitochondrial ribosomal protein L51)
- EEF1A1 (eukaryotic translation elongation factor 1 alpha 1)
- A0A5F7Z736
- EEF1A2 (eukaryotic translation elongation factor 1 alpha 2)
- SRBD1 (S1 RNA binding domain 1)
- HBS1L (HBS1 like translational GTPase)
- F6XUU3

Further genes annotated to more specific terms (159):
LTO1, UFSP2, IARS2, TARS1, EIF4A2, EIF3K, SLBP, AARS1, EIF5A2, ZC3H15, NARS1, EIF3G, MTRF1, PTCD3, IARS1, MTIF2, CARS2, EEF1B2, FARSB, DARS1, EIF6, EIF2S3, MRPL48, ZNF598, F7D2W5,
F6SB08, LOC713991, HARS2, ELAC1, DDRGK1, EIF3D, GTPBP1, YARS1, PARS2, SECISBP2L, TUFM, CHCHD1, LOC705310, EIF3M, EIF4E2, EIF3L, DENR, TSFM, PYCR3, EIF2B2, RPLP1, VARS1, SARS2, TRIP4, CARS1,
EIF2B4, LARP1, RCHY1, SKIC3, EEF1D, MTIF3, DRG1, KARS1, A0A1D5Q6B6, LARS2, EIF4A1, SECISBP2, ASCC2, CDK5RAP3, LARS1, MRPS28, RPL24, ASCC3, EIF4E3, UFL1, MTFMT, MTG2, EIF3F, ETF1, A0A1D5Q7H3,
A0A5F8AC81, AARS2, HEMK1, EIF1, EIF3A, EIF2D, ANKZF1, EARS2, VARS2, GTPBP2, SKIC2, TSPAN17, F7HNN5, MTRF1L, PELO, DAP3, MTRFR, SARS1, MRPL44, EIF5A, NARS2, GATB, LOC706710, RACK1, RNF25,
EIF2S1, MCTS1, RARS2, MRPS25, EIF3E, DHX29, MRPL43, DDX3X, MRPS34, MARS2, LOC695050, GADD45GIP1, EIF4H, EIF2B5, DHX33, EIF5B, SAYSD1, TRNT1, EIF2B1, TARS2, EIF5, TARS3, FARS2, NEMF, DRG2,
MRPS35, A0A5F8AC68, FTSJ1, LOC705696, CDKAL1, EIF3H, SKIC8, EIF4E, WARS2, EEFSEC, GCN1, GIGYF2, TCF25, AIMP1, EIF3B, YARS2, GATC, EIF3I, DALRD3, LTN1, USP10, A0A5F7Z6U0, TRNAU1AP, MRPS27, EIF4G2,
DARS2, RPLP2, FARSA, RNF14, EIF3J, EIF2S2, KLHDC10, EIF1B, FASTKD2
